Organism: Homo sapiens
Source: Harmonizome dataset Pathway Commons Protein-Protein Interactions
Set type: interacting protein
Association: protein-protein associations from low-throughput or high-throughput protein-protein interaction data
Measurement: association by data aggregation

Genes (81):
- SHC1 (SHC adaptor protein 1)
- CTCF (CCCTC-binding factor)
- ITGAV (integrin subunit alpha V)
- MAPK3 (mitogen-activated protein kinase 3)
- EIF3I (eukaryotic translation initiation factor 3 subunit I)
- SMAD7 (SMAD family member 7)
- EPS15 (epidermal growth factor receptor pathway substrate 15)
- SDC2 (syndecan 2)
- BIRC3 (baculoviral IAP repeat containing 3)
- RPS6KB1 (ribosomal protein S6 kinase B1)
- ZFYVE9 (zinc finger FYVE-type containing 9)
- SCUBE3 (signal peptide, CUB domain and EGF like domain containing 3)
- TGFBR3 (transforming growth factor beta receptor 3)
- CTNNB1 (catenin beta 1)
- FBXO6 (F-box protein 6)
- SMAD1 (SMAD family member 1)
- PDPK1 (3-phosphoinositide dependent protein kinase 1)
- ITGB8 (integrin subunit beta 8)
- SDC1 (syndecan 1)
- VASN (vasorin)
- LRRC32 (leucine rich repeat containing 32)
- PZP (PZP alpha-2-macroglobulin like)
- MAPK1 (mitogen-activated protein kinase 1)
- PARD6A (par-6 family cell polarity regulator alpha)
- SMAD9 (SMAD family member 9)
- TGFB2 (transforming growth factor beta 2)
- DCN (decorin)
- DAXX (death domain associated protein)
- SMAD3 (SMAD family member 3)
- ENG (endoglin)
- THBS1 (thrombospondin 1)
- COL2A1 (collagen type II alpha 1 chain)
- LTBP4 (latent transforming growth factor beta binding protein 4)
- MMP9 (matrix metallopeptidase 9)
- WFIKKN1 (WAP, follistatin/kazal, immunoglobulin, kunitz and netrin domain containing 1)
- VTN (vitronectin)
- BGN (biglycan)
- SNIP1 (Smad nuclear interacting protein 1)
- FKBP1A (FKBP prolyl isomerase 1A)
- FNTA (farnesyltransferase, CAAX box, subunit alpha)
- SMAD4 (SMAD family member 4)
- TGFBRAP1 (transforming growth factor beta receptor associated protein 1)
- UBC (ubiquitin C)
- SMAD6 (SMAD family member 6)
- BMP2 (bone morphogenetic protein 2)
- SPARC (secreted protein acidic and cysteine rich)
- LAMB1 (laminin subunit beta 1)
- PLG (plasminogen)
- ITGB6 (integrin subunit beta 6)
- APP (amyloid beta precursor protein)
- MMP14 (matrix metallopeptidase 14)
- SMAD5 (SMAD family member 5)
- LTBP1 (latent transforming growth factor beta binding protein 1)
- TAB1 (TGF-beta activated kinase 1 (MAP3K7) binding protein 1)
- PML (PML nuclear body scaffold)
- TGFBR1 (transforming growth factor beta receptor 1)
- DPT (dermatopontin)
- BIRC2 (baculoviral IAP repeat containing 2)
- DIP2A (DIP2 acetate--CoA ligase A)
- EIF2A (eukaryotic translation initiation factor 2A)
- AXIN1 (axin 1)
- TAB2 (TGF-beta activated kinase 1 (MAP3K7) binding protein 2)
- WFIKKN2 (WAP, follistatin/kazal, immunoglobulin, kunitz and netrin domain containing 2)
- XIAP (X-linked inhibitor of apoptosis)
- TGFBR2 (transforming growth factor beta receptor 2)
- ACVRL1 (activin A receptor like type 1)
- CCN2 (cellular communication network factor 2)
- BAMBI (BMP and activin membrane bound inhibitor)
- BMP3 (bone morphogenetic protein 3)
- MAP3K7 (mitogen-activated protein kinase kinase kinase 7)
- CCL3 (C-C motif chemokine ligand 3)
- FSTL1 (follistatin like 1)
- LTBP3 (latent transforming growth factor beta binding protein 3)
- FMOD (fibromodulin)
- FCN1 (ficolin 1)
- FURIN (furin, paired basic amino acid cleaving enzyme)
- CILP (cartilage intermediate layer protein)
- MMP2 (matrix metallopeptidase 2)
- SPTBN1 (spectrin beta, non-erythrocytic 1)
- SMAD2 (SMAD family member 2)
- YWHAE (tyrosine 3-monooxygenase/tryptophan 5-monooxygenase activation protein epsilon)

Gene set: TGFB1
transforming growth factor, beta 1. This gene encodes a member of the transforming growth factor beta (TGFB) family of cytokines, which are multifunctional peptides that regulate proliferation, differentiation, adhesion, migration, and other functions in many cell types. Many cells have TGFB receptors, and the protein positively and negatively regulates many other growth factors. The secreted protein is cleaved into a latency-associated peptide (LAP) and a mature TGFB1 peptide, and is found in either a latent form composed of a TGFB1 homodimer, a LAP homodimer, and a latent TGFB1-binding protein, or in an active form composed of a TGFB1 homodimer. The mature peptide may also form heterodimers with other TGFB family members. This gene is frequently upregulated in tumor cells, and mutations in this gene result in Camurati-Engelmann disease.[provided by RefSeq, Oct 2009] (NCBI Entrez Gene Database, 7040)
Link: http://www.ncbi.nlm.nih.gov/gene/7040
